Organism: Homo sapiens
Source: singleCellBase
Tissue: Retina

Markers, PMID 31075224 (2):
- NEFM (neurofilament medium chain)
- SNCG (synuclein gamma)

Markers, PMID 31436334 (3):
NEFL, SNCG, GAP43

Markers, PMID 31653841 (1):
- NEFL (neurofilament light chain)

Markers, PMID 32085662 (9):
- GAP43 (growth associated protein 43)
- NEFL (neurofilament light chain)
- NEFM (neurofilament medium chain)
- NRN1 (neuritin 1)
- POU4F2 (POU class 4 homeobox 2)
- RPBMS
- SLC17A6 (solute carrier family 17 member 6)
- SNCG (synuclein gamma)
- THY

Cell type: Ganglion cells, Retina
Subtypes: Retinal ganglion cells
Papers: Molecular characterization of foveal versus peripheral human retina by single-cell RNA sequencing | A single-cell transcriptome atlas of the adult Human retina | Single-cell transcriptomic atlas of the human retina identifies cell types associated with age-related macular degeneration | Using Transcriptomic Analysis to Assess Double-Strand Break Repair Activity: Towards Precise in Vivo Genome Editing
